Disease: nose disease
Species: Drosophila melanogaster
Database: Alliance of Genome Resources disease annotations
Description: Disorders of the nose, general or unspecified.
Identifier: DOID:2825
Synonyms: disorder of the nose; nasal disease; Nasal Diseases; Nasal Disorder; nasal disorders; nose diseases
Parent terms: is a Otorhinolaryngologic Diseases; is a upper respiratory tract disease
Child terms with annotated genes: paranasal sinus disease (23); nasal cavity disease (83); Nasal Polyps (2); Nose Neoplasms (9)
Evidence codes: IEA electronic annotation

Associated genes (35):
- Spn (Spinophilin): marker via orthology, IEA based on PPP1R9B (Hsa)
- dnc (dunce): implicated via orthology, IEA based on PDE4D (Hsa)
- GstT3 (Glutathione S transferase T3): implicated via orthology, IEA based on GSTT1 (Hsa)
- Sod1 (Superoxide dismutase 1): marker via orthology, IEA based on SOD1 (Hsa)
- GstT4 (Glutathione S transferase T4): implicated via orthology, IEA based on GSTT1 (Hsa)
- Tl (Toll): marker via orthology, IEA based on TLR2 (Hsa), TLR4 (Hsa)
- Mdr50 (Multi drug resistance 50): marker via orthology, IEA based on ABCB1 (Hsa)
- Cht7 (Chitinase 7): marker via orthology, IEA based on CHIA (Hsa), CHIT1 (Hsa)
- Sod3 (Superoxide dismutase 3): marker via orthology, IEA based on SOD1 (Hsa)
- Cht11 (Chitinase 11): marker via orthology, IEA based on CHIT1 (Hsa)
- Pvr (PDGF- and VEGF-receptor related): marker via orthology, IEA based on KDR (Hsa)
- Hml (Hemolectin): marker via orthology, IEA based on MUC5AC (Hsa)
- Toll-9 (Toll-9): marker via orthology, IEA based on TLR2 (Hsa)
- Mdr49 (Multi drug resistance 49): marker via orthology, IEA based on ABCB1 (Hsa)
- Cht10 (Chitinase 10): marker via orthology, IEA based on CHIT1 (Hsa)
- CatB (Catalase B): marker via orthology, IEA based on CAT (Hsa)
- Mdr65 (Multi drug resistance 65): marker via orthology, IEA based on ABCB1 (Hsa)
- Tehao (tehao): marker via orthology, IEA based on TLR2 (Hsa), TLR4 (Hsa)
- Cht8 (Chitinase 8): marker via orthology, IEA based on CHIA (Hsa), CHIT1 (Hsa)
- Octbeta2R (Octopamine beta2 receptor): implicated via orthology, IEA based on ADRB2 (Hsa)
- sr (stripe): marker via orthology, IEA based on EGR1 (Hsa)
- CG10226 (uncharacterized protein): marker via orthology, IEA based on ABCB1 (Hsa)
- Nos (Nitric oxide synthase): marker via orthology, IEA based on NOS2 (Hsa), NOS3 (Hsa) | implicated via orthology, IEA based on NOS2 (Hsa)
- Cat (Catalase): marker via orthology, IEA based on CAT (Hsa)
- Cht4 (Chitinase 4): marker via orthology, IEA based on CHIA (Hsa)
- Cht9 (Chitinase 9): marker via orthology, IEA based on CHIA (Hsa)
- Octbeta3R (Octopamine beta3 receptor): implicated via orthology, IEA based on ADRB2 (Hsa)
- GstT1 (Glutathione S transferase T1): implicated via orthology, IEA based on GSTT1 (Hsa)
- Sod2 (Superoxide dismutase 2 (Mn)): marker via orthology, IEA based on SOD2 (Hsa)
- Jra (Jun-related antigen): marker via orthology, IEA based on JUN (Hsa)
- Cht2 (Chitinase 2): marker via orthology, IEA based on CHIA (Hsa)
- Cht5 (Chitinase 5): marker via orthology, IEA based on CHIA (Hsa)
- GstT2 (Glutathione S transferase T2): implicated via orthology, IEA based on GSTT1 (Hsa)
- bbg (big bang): marker via orthology, IEA based on IL16 (Hsa)
- conv (convoluted): marker via orthology, IEA based on TLR7 (Hsa)

Further genes annotated to more specific terms (62):
Acer, Ance, Ance-2, Ance-3, Ance-4, Ance-5, Blimp-1, by, CCAP-R, Cdc42, CG15356, CG7497, CG9799, Cyp12a4, Cyp12a5, Cyp12b2, Cyp12c1, Cyp12d1-d, Cyp12d1-p, Cyp12e1, Cyp18a1, Cyp301a1, Cyp303a1, Cyp304a1, Cyp305a1,
Cyp49a1, D, Dh44-R1, Dh44-R2, Dhc1, Dim1, ema, Ercc1, Fis1, for, glob1, Gpxl, GstO1, GstO2, GstO3, Hdc, Ho, Hr3, kl-3, lectin-24A, loqs, Marf, Meltrin, Muc11A, Muc12Ea,
mys, Opa1, p53, pll, Pvf1, se, shg, Snr1, Spn28Dc, TkR99D, Xpc, Zyx
